hsa-miR-802
Homo sapiens, DIANA-TarBase v9

Targets supported by HITS-CLIP (73):
- UBN2 (ubinuclein 2)
- NFYB (nuclear transcription factor Y subunit beta)
- DYNC2H1 (dynein cytoplasmic 2 heavy chain 1)
- BTF3L4 (basic transcription factor 3 like 4)
- SLC4A7 (solute carrier family 4 member 7)
- HERC1 (HECT and RLD domain containing E3 ubiquitin protein ligase family member 1)
- EIF4G1 (eukaryotic translation initiation factor 4 gamma 1)
- OGT (O-linked N-acetylglucosamine (GlcNAc) transferase)
- RALGAPA1 (Ral GTPase activating protein catalytic subunit alpha 1)
- INTS13 (integrator complex subunit 13)
- CERK (ceramide kinase)
- LEMD3 (LEM domain containing 3)
- NR2F2 (nuclear receptor subfamily 2 group F member 2)
- SECISBP2L (SECIS binding protein 2 like)
- DCTN4 (dynactin subunit 4)
- SLC7A11 (solute carrier family 7 member 11)
- FNDC3B (fibronectin type III domain containing 3B)
- ARL1 (ARF like GTPase 1)
- QSER1 (glutamine and serine rich 1)
- EID1 (EP300 interacting inhibitor of differentiation 1)
- WTAP (WT1 associated protein)
- PCNP (PEST proteolytic signal containing nuclear protein)
- RPRD1B (regulation of nuclear pre-mRNA domain containing 1B)
- SNAP91 (synaptosome associated protein 91)
- RABGGTB (Rab geranylgeranyltransferase subunit beta)
- PTP4A1 (protein tyrosine phosphatase 4A1)
- G3BP1 (G3BP stress granule assembly factor 1)
- IPO8 (importin 8)
- BTBD7 (BTB domain containing 7)
- ZBTB39 (zinc finger and BTB domain containing 39)
- MBNL1 (muscleblind like splicing regulator 1)
- IGF1R (insulin like growth factor 1 receptor)
- ATP1B3 (ATPase Na+/K+ transporting subunit beta 3)
- MBNL2 (muscleblind like splicing regulator 2)
- USP7 (ubiquitin specific peptidase 7)
- GLUL (glutamate-ammonia ligase)
- TET3 (tet methylcytosine dioxygenase 3)
- CAPZA1 (capping actin protein of muscle Z-line subunit alpha 1)
- HNF1B (HNF1 homeobox B)
- DEPDC1 (DEP domain containing 1)
- CDYL (chromodomain Y like)
- FBLN1 (fibulin 1)
- LIMK2 (LIM domain kinase 2)
- LOC128125822 (uncharacterized LOC128125822)
- STT3B (STT3 oligosaccharyltransferase complex catalytic subunit B)
- NEO1 (neogenin 1)
- SLAIN2 (SLAIN family member 2)
- KMT2C (lysine methyltransferase 2C)
- H1-0 (H1.0 linker histone)
- CTPS1 (CTP synthase 1)
- PLS3 (plastin 3)
- CYLD (CYLD lysine 63 deubiquitinase)
- RAE1 (ribonucleic acid export 1)
- NAMPT (nicotinamide phosphoribosyltransferase)
- CLTC (clathrin heavy chain)
- ZBTB10 (zinc finger and BTB domain containing 10)
- BECN1 (beclin 1)
- RIMOC1 (RAB7A interacting MON1-CCZ1 complex subunit 1)
- DLD (dihydrolipoamide dehydrogenase)
- PPP2CB (protein phosphatase 2 catalytic subunit beta)
- HECTD4 (HECT domain E3 ubiquitin protein ligase 4)
- BRCA1 (BRCA1 DNA repair associated)
- PAFAH1B1 (platelet activating factor acetylhydrolase 1b regulatory subunit 1)
- TAX1BP1 (Tax1 binding protein 1)
- ADNP (activity dependent neuroprotector homeobox)
- SAMD4B (sterile alpha motif domain containing 4B)
- SPAG9 (sperm associated antigen 9)
- RYBP (RING1 and YY1 binding protein)
- CHMP4B (charged multivesicular body protein 4B)
- LIFR (LIF receptor subunit alpha)
- RSF1 (remodeling and spacing factor 1)
- EEA1 (early endosome antigen 1)
- VLDLR (very low density lipoprotein receptor)

Targets supported by Luciferase Reporter Assay, Western Blot (1):
- PTEN (phosphatase and tensin homolog)
